Organism: Drosophila melanogaster
Source: Gene Ontology annotations
Aspect: biological process
Evidence codes: IEA electronic annotation; IMP mutant phenotype

Genes annotated directly (5):
- ItgaPS4 (Integrin alphaPS4 subunit): involved in, IMP PMID:19035354; IEA
- ItgaPS5 (Integrin alphaPS5 subunit): involved in, IMP PMID:19035354; IEA
- jagn (jagunal): involved in, IMP PMID:17389229
- Nup154 (Nucleoporin 154kD): involved in, IMP PMID:17410542; IMP PMID:9732281
- scb (scab): involved in, IMP PMID:19035354; IEA

Further genes annotated to more specific terms (1):
cup

GO term: oocyte growth
The developmental growth process in which an oocyte irreversibly increases in size over time by accretion and biosynthetic production of matter similar to that already present.
Identifier: GO:0001555
Parent terms: is a developmental process involved in reproduction; is a developmental cell growth; part of oocyte development
Child terms with annotated genes: oocyte growth in germarium-derived egg chamber (2)
